Organism: Homo sapiens
Source: Harmonizome dataset COSMIC Cell Line Gene Mutation Profiles
Set type: cell line
Association: gene-cell line associations by mutation of gene in cell line
Measurement: gene mutation by data aggregation

Genes (290):
MUC12, TTC14, TRIM59, MYH7, DMRT3, BMS1, TRIM16, CSF3R, IFITM10, MON1B, PREX2, RIN2, ZNF749, VPS13D, SCN4A, PCDHA8, SCN5A, NLRC4, RFESD, NEDD4, PCDHA10, FER1L6, ZNF66, DNAH2, SHC2,
KCNK18, CYP26A1, KIF2B, PSMD7, RYR2, TUB, KCTD8, SLFN13, GLI2, PCDHA13, SLC35F4, FAM193A, MERTK, ADAMTS13, HEXA, PCDHA12, GALNT18, ADAM23, CPA1, CTBP2, GTF2F1, IGFN1, PCDHA5, ACTR8, HLA-B,
TP53I13, ZNF841, AHSG, ASB4, PCDHA6, TRAPPC10, ISYNA1, CGNL1, PRL, ATXN10, DHRS2, CADPS2, GABARAPL3, NCBP2, TMTC1, RABGAP1L, RACGAP1, PKP3, HECTD1, ELOVL4, FGD5, UBXN2A, SAXO1, BDP1, HPN,
CEP128, PABPC3, ABCF2, PDGFRA, GOLGA8IP, SACS, CNOT3, MBD6, ZSCAN5B, KCNK17, MAB21L3, SLC6A11, NINJ2, ELAPOR1, ZNF850, VCF2, CENPB, IARS2, SMO, PLEKHA6, CELA1, DNAH11, OR2L2, NIT1, NUDT11,
OR6B3, GALK2, DTX2, ALOX15, SH3PXD2A, PCDHA7, OTOG, ANKRD18B, RBX1, CXCR2, ART5, RTCA, LRP2, PCDHA2, CHRNA2, PCDHA9, MITF, ARL2BP, REEP3, PPIL2, HSD11B2, CSMD3, ESPN, ACTC1, ABI1,
GPX2, TET2, SUSD5, FHOD3, TMC5, HSD17B6, SGF29, COL6A6, NSUN2, ABCC11, FAT2, TIA1, MUC6, INSYN2B, PCDHA3, ESYT1, NBPF4, PTP4A3, ZP2, CAMKK1, TAF10, SRCAP, FREM3, TMEM219, SMARCA4,
VEGFA, PNPT1, ART3, AGBL3, KPNA7, MYO5B, EIF4G2, EFCAB10, ANKDD1A, ADAM19, PCSK7, WDTC1, TLN1, ATP1A4, CLCNKB, KPNA1, PCDHGA10, SCN2A, SNX20, GRIN2A, TRPC4AP, STOX1, SYNC, NLRP13, MSR1,
KIFC2, SLIT2, IL20RB, UPB1, TMEM108, OXCT1, MAF, LMO7, QTMAN, PIK3C2B, ICE1, TMPRSS11B, EPRS1, EXPH5, DACH2, PLXNA4, SOS1, LAMC2, VPS13B, CYP11B2, IPO7, SPP1, KNDC1, KLHL36, CLEC1B,
NAV3, KANSL2, TH, SRPX, FCRL5, ANKRD55, CAPG, SLC13A5, QPCT, PCDHAC2, SBF1, OR5A1, PCDHA11, CLPS, SORCS2, AGMO, OBSCN, GOLGA2, PCDHAC1, ZNF512, EPS8L1, ZZEF1, HELZ, TTN, COL11A1,
STAB2, RNF150, CELSR2, VWA5B2, ESPL1, ADGRF5, KRTAP8-1, RORC, WDR24, RAD51B, CRYGN, LAMA1, EML5, OR3A3, RICTOR, PCSK2, ZNF195, TLE4, TMEM94, LRRC14B, PRB4, STXBP5, NELFCD, MROH2B, MAZ,
LINC00544, SV2A, STRN3, USP44, ABCB11, MYO3B, POTED, ZNF667, ZNF335, NDUFS7, WDR82, TP53BP2, IDH1, CACNA1I, CKMT2, PBRM1, RHPN2, BLTP1, RAG2, ADAMTS16, LRRFIP1, CEP63, FNDC4, OR10A3, PCDHB3,
ERAP2, PWWP3B, TEKT5, TULP4, PCDHA4, NCOA6, PCDHA1, CEP290, STIMATE, GANAB, NLRP7, STK11, ADAMTSL2, THSD4, NCR1

Gene set: CHSA8926
cell line derived from -666 (Catalogue of Somatic Mutations In Cancer)
